Compound: PD229714
Species: Homo sapiens
Database: Probes & Drugs

Targets (5):
- HPGD (15-hydroxyprostaglandin dehydrogenase): biochemical pActivity 4.5
- KDM4E (lysine demethylase 4E): biochemical pActivity 4.45
- LMNA (lamin A/C): biochemical pActivity 4.45
- MAPT (microtubule associated protein tau): biochemical pActivity 5.6
- SKA: biochemical pActivity 5.08
